Gonadal Dysgenesis, 46,XX
Homo sapiens, DisGeNET, curated associations

UMLS: C0949595
Class: Congenital Abnormality

Associated genes (8):
- FSHR (follicle stimulating hormone receptor): score 0.75; CTD, GENOMICS_ENGLAND, ORPHANET, UNIPROT; 7 papers
- NR5A1 (nuclear receptor subfamily 5 group A member 1): score 0.51; CTD, ORPHANET; 1 papers
- BMP15 (bone morphogenetic protein 15): score 0.32; ORPHANET; 1 papers
- PSMC3IP (PSMC3 interacting protein): score 0.31; ORPHANET; 1 papers
- NUP107 (nucleoporin 107): score 0.31; ORPHANET; 1 papers
- SPIDR (scaffold protein involved in DNA repair): score 0.30; ORPHANET; 1 papers
- MRPS22 (mitochondrial ribosomal protein S22): score 0.30; ORPHANET; 1 papers
- POLR3H (RNA polymerase III subunit H): score 0.30; ORPHANET; 1 papers
